Organism: Xenopus tropicalis
Source: Gene Ontology annotations
Aspect: biological process
Evidence codes: ISS sequence or structural similarity

Genes annotated directly (1):
- sox9 (SRY-box 9): acts upstream of or within, ISS

GO term: negative regulation of osteoblast differentiation
Any process that stops, prevents, or reduces the frequency, rate or extent of osteoblast differentiation.
Identifier: GO:0045668
Synonyms: down regulation of osteoblast differentiation; down-regulation of osteoblast differentiation; downregulation of osteoblast differentiation
Parent terms: is a negative regulation of cell differentiation; is a regulation of osteoblast differentiation
Regulates: negatively regulates osteoblast differentiation
